GO term: kinase activator activity
Species: Xenopus laevis
Database: Gene Ontology annotations
Description: Binds to and increases the activity of a kinase, an enzyme which catalyzes of the transfer of a phosphate group, usually from ATP, to a substrate molecule.
Identifier: GO:0019209
Parent terms: is a enzyme activator activity; is a kinase regulator activity
Child terms with annotated genes: protein kinase activator activity (21)
Aspect: molecular function
Evidence codes: IEA electronic annotation

Genes annotated directly (2):
- tab1.L (TGF-beta activated kinase 1/MAP3K7 binding protein 1 L homeolog): enables, IEA
- tab1.S (TGF-beta activated kinase 1/MAP3K7 binding protein 1 S homeolog): enables, IEA

Further genes annotated to more specific terms (21):
- alkal1.L (fALK and LTK ligand 1 L homeolog)
- alkal2.L (ALK and LTK ligand 2 L homeolog)
- alkal2.S (ALK and LTK ligand 2 S homeolog)
- cdk5r1.L (cyclin-dependent kinase 5, regulatory subunit 1 (p35) L homeolog)
- cdk5r1.S (cyclin-dependent kinase 5, regulatory subunit 1 (p35) S homeolog)
- cdk5r1l.L (cyclin-dependent kinase 5, regulatory subunit 1 (p35) like L homeolog)
- cdk5r1l.S (cyclin-dependent kinase 5, regulatory subunit 1 (p35) like S homeolog)
- cdk5r2.L (cyclin-dependent kinase 5, regulatory subunit 2 (p39) L homeolog)
- cdk5r2.S (cyclin-dependent kinase 5, regulatory subunit 2 (p39) S homeolog)
- grm5.S (glutamate receptor, metabotropic 5 S homeolog)
- mnat1.L (MNAT1, CDK activating kinase assembly factor L homeolog)
- nbn.L (nibrin L homeolog)
- nek9.L (NIMA-related kinase 9 L homeolog)
- rad50.L (RAD50 homolog, double strand break repair protein L homeolog)
- rad50.S (RAD50 homolog, double strand break repair protein S homeolog)
- stk11.L (serine/threonine kinase 11 L homeolog)
- stk11.S (serine/threonine kinase 11 S homeolog)
- strada.L (STE20-related kinase adaptor alpha L homeolog)
- strada.S (STE20-related kinase adaptor alpha S homeolog)
- stradb.L (STE20-related kinase adaptor beta L homeolog)
- topbp1.L (DNA topoisomerase II binding protein 1 L homeolog)
